GO Molecular Function 2018
Organism: Danio rerio
Source: FishEnrichr
Each entry lists genes annotated to a Gene Ontology molecular function.

chchd4a, ero1a, ero1b, sco2, gfer (protein disulfide oxidoreductase activity (GO:0015035))
slc34a1b, slc34a2b, slc34a1a, slc34a2a, slc17a7a, slc17a7b (sodium-dependent phosphate transmembrane transporter activity (GO:0015321))
aqp8b, aqp8a.1, aqp11, aqp1a, aqp12, mipa (water channel activity (GO:0015250))
slc9a2, slc9a8, slc9a7, slc9a6a, slc9a6b, nherf1a, slc9a5 (sodium:proton antiporter activity (GO:0015385))
zgc:158659, si:rp71-17i16, pik3cg, pik3ca, pip5k1aa (phosphatidylinositol bisphosphate kinase activity (GO:0052813))
opn3, opn5, exorh, rhol, rho (retinal binding (GO:0016918))
kdm6al, kdm7aa, kdm7ab, kdm6ba, kdm6bb, kdm6a, phf8 (histone demethylase activity (H3-K27 specific) (GO:0071558))
igf2r, lman2lb, lman1, lman2, m6pr, aep1 (mannose binding (GO:0005537))
drd2a, drd2b, drd3, drd4a, drd2l, drd4-rs (dopamine neurotransmitter receptor activity, coupled via Gi/Go (GO:0001591))
msh6, msh5, msh4, msh3, msh2, aptx (mismatched DNA binding (GO:0030983))
kl, klb, lctla, lctlb, gba2, gba3, lct (beta-glucosidase activity (GO:0008422))
plekha3, golph3, golph3l, cert1b, cert1a, sap30l, si:dkey-27b3 (phosphatidylinositol-4-phosphate binding (GO:0070273))
aldh3a2a, aldh3a2b, aldh3a1, aldh3b4, aldh2, aldh3b1 (3-chloroallyl aldehyde dehydrogenase activity (GO:0004028))
glra3, glra1, glrbb, glra2, glrba, glra4a, glra4b (glycine binding (GO:0016594))
acot11a, acot13, acot11b, acot12, acot7 (palmitoyl-CoA hydrolase activity (GO:0016290))
nuak1b, nuak1a, nuak2, cdk5, aurkb, baz1b, ccnb1, aurka (histone kinase activity (GO:0035173))
ctdsp2, ctdsp1, ssu72, ctdspla, ctdsplb, ctdp1, rpap2 (CTD phosphatase activity (GO:0008420))
dhrs3b, dhrs3a, dhrs9, dhrs7ca, rdh1 (retinol dehydrogenase activity (GO:0004745))
cyfip1, ncbp2, cyfip2, ncbp3, eif4ea, dcps (RNA 7-methylguanosine cap binding (GO:0000340))
igf2r, fabp10a, fabp6, ora1, nr1h4, ptgdsb.1 (monocarboxylic acid binding (GO:0033293))
synj1, sacm1la, sacm1lb, inpp5f, inpp4b, inpp4ab, inpp4aa (phosphatidylinositol phosphate 4-phosphatase activity (GO:0034596))
sh3bp5lb, sh3bp5la, inka1b, sh3bp5a, inka1a, sh3bp5b, prkrip1, smcr8b (protein kinase inhibitor activity (GO:0004860))
si:dkey-177p2, si:ch211-214p16, enpp2, pnpla7b, pnpla7a, pnpla6 (lysophospholipase activity (GO:0004622))
dnase1l1, tatdn1, dnase1l4, dnase1l1l, dnase1, dicer1 (deoxyribonuclease I activity (GO:0004530))
LOC799259, si:ch211-117c9, slc5a7a, slc6a8, slc44a4 (choline transmembrane transporter activity (GO:0015220))
kl, fgfr1a, fgfbp3, fgfr2, glg1b, fgfrl1b, glg1a, fgfrl1a (fibroblast growth factor binding (GO:0017134))
eif4ebp1, gra, ybx1, eif4ebp3l, eif4ebp3, eif4ebp2 (eukaryotic initiation factor 4E binding (GO:0008190))
synj1, inpp5ka, inpp5jb, inpp5kb, ptpmt1, inpp5b, ocrl (phosphatidylinositol phosphate 5-phosphatase activity (GO:0034595))
rilpl2, vps41, plcd4a, preb, rilpl1, rilp (GTPase binding (GO:0051020))
xpr1b, slc34a1b, slc34a2b, slc34a1a, slc34a2a, slc17a7a, slc17a7b (phosphate ion transmembrane transporter activity (GO:0015114))
mettl16, snrpb2, rbpms2a, rbpms2b, snrpa (RNA stem-loop binding (GO:0035613))
kdm6al, kctd10, kdm6ba, kdm6bb, kdm6a (transcriptional repressor activity, RNA polymerase II activating transcription factor binding (GO:0098811))
slc20a1b, slc20a1a, slc34a2b, slc20a2, slc17a7a, slc17a7b (sodium:inorganic phosphate symporter activity (GO:0015319))
slc6a5, slc25a38b, slc25a38a, slc38a5a, slc6a9, slc38a5b (glycine transmembrane transporter activity (GO:0015187))
lyve1a, cd44b, pkhd1l1.1, lyve1b, laynb, layna, cd44a (hyaluronic acid binding (GO:0005540))
fan1, poln, cpsf3, dclre1b, dclre1c, polq, dclre1a (5'-3' exonuclease activity (GO:0008409))
ercc2, cdk9, gtf2h4, ercc3, gtf2h1, gtf2h3, cdk12, cdk13 (RNA polymerase II carboxy-terminal domain kinase activity (GO:0008353))
sdhda, sdhdb, si:ch73-141c7, si:dkey-190g6, coq10b, sdhc, etfdh, sdhb (ubiquinone binding (GO:0048039))
tubgcp3, tubgcp2, si:ch1073-365p7, brca2, b9d2, tubgcp5, tubgcp4 (gamma-tubulin binding (GO:0043015))
psme4a, brdt, brd4, carm1, brd9, psme4b (lysine-acetylated histone binding (GO:0070577))
